Organism: Homo sapiens
Source: GenCC gene-disease validity submissions

Genes (1):
- CSF2RA (colony stimulating factor 2 receptor subunit alpha): definitive (autosomal recessive, ClinGen) PMID:20622029 PMID:24279725; strong (autosomal recessive, Labcorp Genetics (formerly Invitae)) PMID:8202532 PMID:18955570

Disease: surfactant metabolism dysfunction, pulmonary, 4
Identifier: MONDO:0010424
